# PSMC5

Organism: Homo sapiens
Source: Harmonizome dataset NURSA Protein-Protein Interactions
Set type: interacting protein
Association: protein-protein associations by co-occurrence of proteins in complexes recovered using IP-MS
Measurement: protein complex by immuno-precipitation followed by mass spectrometry

proteasome (prosome, macropain) 26S subunit, ATPase, 5. The 26S proteasome is a multicatalytic proteinase complex with a highly ordered structure composed of 2 complexes, a 20S core and a 19S regulator. The 20S core is composed of 4 rings of 28 non-identical subunits; 2 rings are composed of 7 alpha subunits and 2 rings are composed of 7 beta subunits. The 19S regulator is composed of a base, which contains 6 ATPase subunits and 2 non-ATPase subunits, and a lid, which contains up to 10 non-ATPase subunits. Proteasomes are distributed throughout eukaryotic cells at a high concentration and cleave peptides in an ATP/ubiquitin-dependent process in a non-lysosomal pathway. An essential function of a modified proteasome, the immunoproteasome, is the processing of class I MHC peptides. This gene encodes one of the ATPase subunits, a member of the triple-A family of ATPases which have a chaperone-like activity. In addition to participation in proteasome functions, this subunit may participate in transcriptional regulation since it has been shown to interact with the thyroid hormone receptor and retinoid X receptor-alpha. Two transcript variants encoding different isoforms have been found for this gene. [provided by RefSeq, Nov 2010] (NCBI Entrez Gene Database, 5705)

Genes (4):
- PSMD3 (proteasome 26S subunit, non-ATPase 3)
- PSMC2 (proteasome 26S subunit, ATPase 2)
- PSMD11 (proteasome 26S subunit, non-ATPase 11)
- PSMD1 (proteasome 26S subunit, non-ATPase 1)

Link: http://www.ncbi.nlm.nih.gov/gene/5705
